endosome membrane
Macaca mulatta, Gene Ontology annotations

The lipid bilayer surrounding an endosome.

Identifier: GO:0010008
Synonyms: endosomal membrane
Parent terms: is a cytoplasmic vesicle membrane; is a bounding membrane of organelle; part of endosome
Child terms with annotated genes: ESCRT I complex (12); ESCRT II complex (3); ESCRT III complex (9); cytoplasmic side of endosome membrane (8); extrinsic component of endosome membrane (2); early endosome membrane (172); late endosome membrane (150); Vps55/Vps68 complex (3); endolysosome membrane (11); recycling endosome membrane (98); postsynaptic endosome membrane (4); presynaptic endosome membrane (1)
Aspect: cellular component
Evidence codes: IBA biological aspect of ancestor; IEA electronic annotation; ISS sequence or structural similarity

Genes annotated directly (4):
- SLC6A4 (solute carrier family 6 member 4): located in, IEA; ISS
- UBA1 (ubiquitin like modifier activating enzyme 1): colocalizes with, IEA
- EGFR (epidermal growth factor receptor): located in, IEA; ISS
- WDR44 (WD repeat domain 44): is active in, IBA; IEA | located in, IEA

Genes annotated directly: located in, IEA (128):
SCYL2 SNF8 BECN1 CHMP6 ABCB6 TFRC DCSTAMP GNPNAT1 RNF167 LOC100428435 LOC100429241 MYO1B SLC9B2 VPS53 TPCN2 CD68 LAMP2 RAB7A AQP4 VPS28 CTSD STEAP3 WIPI1 VPS25 FURIN
PI4K2A TMBIM1 VPS45 VPS41 VPS29 MARCHF2 PIP5K1C APPL1 WDR81 RHOBTB2 LOC106995642 CC2D1B VPS26A TMEM150B PIKFYVE RAB8B LEPROT CORO1C VPS4B ATG9A ERBB2 SNX5 EHD4 FFAR4 SNX3
ZFYVE27 ARHGAP26 STEAP2 TAB2 SORT1 RNF13 ARHGAP1 TMEM151A drb1 MFSD8 FIG4 TYRP1 OCA2 ARHGAP10 HTR4 TOM1 GPR61 LOC705588 WDR91 RAB10 USP8 TMEM165 ABCG4 MAMU-DQB1 RHOBTB1
NCF4 NTRK1 ABCC5 IGF2R MAMU-DOB SPHK1 ZDHHC1 KIF13A CD63 SLC15A3 ITM2B NTRK2 ARF6 SLC46A1 LAMP5 RET PLEKHF2 VPS37B GPR62 SLC30A2 VAMP7 MRC1 SPPL2B FCGRT DTNBP1
CD1D LITAF ATP6AP2 CD1B TLR3 PMEPA1 TMEM175 VTA1 SNX16 RAB28 ATG16L1 LITAFD SLC15A4 MAMU-DRB1 MICAL1 SLC48A1 ABCA2 CPTP FZD7 SNX17 PLIN3 RAD51D GRB14 STEAP4 RAB8A
EHD3 ARHGAP32 ANXA1

Genes annotated directly: is active in, IBA | located in, IEA (14):
ACAP1, APPL2, CLCN5, DNAJC13, PLEKHM2, RAB15, RAB23, REP15, SLC11A1, SNX2, TBC1D5, TMEM108, TPCN1, VPS13A

Genes annotated directly: located in, IEA | is active in, IBA (8):
AP3D1, ABHD17A, ACAP2, VAC14, SNX1, CLCN4, ACAP3, ANKFY1

Genes annotated directly: is active in, IEA (6):
- ATP6AP1 (ATPase H+ transporting accessory protein 1)
- DCTN1 (dynactin subunit 1)
- SLC26A9 (solute carrier family 26 member 9)
- TICAM1 (TIR domain containing adaptor molecule 1)
- TLR4 (toll like receptor 4)
- TRAF3 (TNF receptor associated factor 3)

Genes annotated directly: is active in, IBA (6):
ABHD17B RAB35 SLC66A2 SLC11A2 VPS13D VPS13C

Further genes annotated to more specific terms (296):
A0A1D5QK65, A0A5F8A6E2, A0A5F8A6J7, A0A5F8AGU7, A0A5F8AH81, A0A5F8AMA2, A0A5F8ASX1, ABCA5, ABCA7, ABCB11, ABHD6, ANP32E, ANXA2, ANXA6, AP2A1, AP2A2, AP5M1, APP, ARFGAP3, ARL8A, ARL8B, ATP10B, ATP11B, ATP11C, ATP13A2,
ATP13A3, ATP13A4, ATP13A5, ATP7A, ATP9A, B2M, BAIAP3, BOK, CD274, CDC50A, CDIP1, CFTR, CHMP1B, CHMP2A, CHMP2B, CHMP3, CHMP4A, CHMP4B, CHMP4C, CHMP5, CHMP7, CLCN3, CLCN6, CLIP3, CLN3,
CLVS1, CLVS2, CMTM6, CYB561A3, DAGLA, DIAPH3, DOP1B, DYSF, EEA1, EHD1, EHD2, ENTREP1, EPHA4, EPHA8, EPHB1, EPS15, F7DKI0, FCMR, GGA1, GGA2, GGA3, GPNMB, GPR65, GRIPAP1, H9H2Y6,
HGS, HPS6, INPP4A, INPP5B, ITCH, KCNH1, KCNK6, KIF16B, LAMP1, LAMP3, LAMTOR1, LAMTOR2, LAMTOR3, LAPTM4A, LAPTM4B, LDLRAD4, LEPROTL1, LOC100426197, LOC106995452, LOC106996081, LOC106996676, LOC114670534, LOC694372, LOC695887, LOC697670,
LOC714964, LOC715737, LOC719082, LOC719702, LOC720132, LOC720309, LOC720351, LOC721575, LOC722711, LOC723473, LZTR1, MAMU-A, MAMU-A3, MAMU-AG, MAMU-B, MAMU-B18, MAMU-DMA, MAMU-DOA, MAMU-DPA, Mamu-DPA1, MAMU-DRA, MAMU-E, MAMU-F, MAMU-I, MAPKAP1,
MARCHF1, MARCHF3, MARCHF8, MCOLN1, MCOLN2, MCOLN3, MICALL1, MIER2, MITD1, MKLN1, MMGT1, MON2, MR1, MTMR2, MVB12A, MVB12B, MYOF, NAPEPLD, NDC1, NDRG1, NEU3, NOTCH1, NPC1, NSG1, OCRL,
OR51E2, OSBPL11, OSBPL6, OSBPL9, PACSIN2, PDCD7, PDLIM4, PI4K2B, PIP4P1, PIP4P2, PLA2G4E, PLD1, PLD3, PLEKHM1, PLPP2, PMEL, PML, PPP1R21, PSEN1, RAB11A, RAB11B, RAB11FIP2, RAB11FIP3, RAB11FIP4, RAB11FIP5,
RAB12, RAB13, RAB14, RAB17, RAB21, RAB27A, RAB27B, RAB39A, RAB44, RAB4A, RAB4B, RAB5A, RAB5B, RAB5C, RAC1, RAP2A, RAP2B, RAP2C, RCC2, RMC1, RUFY1, SCAMP1, SCAMP2, SCAMP3, SCAMP4,
SCAMP5, SH3GL1, SLC1A1, SLC26A7, SLC29A3, SLC30A10, SLC30A3, SLC30A4, SLC31A1, SLC31A2, SLC35D3, SLC36A2, SLC38A9, SLC39A14, SLC39A4, SLC5A7, SLC9A3, SLC9A5, SLC9A6, SLC9A7, SLC9A8, SLC9A9, SNTB2, SNX10, SNX12,
SNX13, SNX18, SNX19, SNX20, SNX21, SNX27, SNX30, SNX4, SNX6, SNX7, SNX8, SORCS2, SORL1, SPAAR, SPPL2A, STAM, STAM2, STARD3, STARD3NL, STING1, STOML1, STX11, STX12, STX7, SYNDIG1,
SYT5, TASL, TECPR1, TLR7, TLR8, TLR9, TM9SF1, TMEM106B, TMEM163, TMEM184A, TMEM207, TMEM50A, TMEM50B, TMEM59, TMEM63A, TMEM63B, TMEM9, TMEM9B, TRPM7, TSG101, TSPAN15, UBAP1, UBXN6, UEVLD, VAMP4,
VAMP8, VOPP1, VPS11, VPS16, VPS18, VPS33A, VPS33B, VPS36, VPS37A, VPS37C, VPS37D, VPS39, VPS4A, VTI1B, WASHC1, YIPF1, YIPF2, ZDHHC2, ZFYVE16, ZFYVE28, ZFYVE9
